# programmed cell death

Organism: Homo sapiens
Source: miEAA, miRPathDB GO Biological process mature

microRNAs (136):
hsa-let-7c-3p, hsa-let-7c-5p, hsa-let-7g-3p, hsa-miR-1-3p, hsa-miR-100-5p, hsa-miR-101-3p, hsa-miR-103a-3p, hsa-miR-106a-5p, hsa-miR-106b-5p, hsa-miR-1181, hsa-miR-124-3p, hsa-miR-125a-5p, hsa-miR-125b-1-3p, hsa-miR-125b-5p, hsa-miR-126-3p, hsa-miR-127-3p, hsa-miR-128-1-5p, hsa-miR-128-3p, hsa-miR-130a-3p, hsa-miR-130b-3p, hsa-miR-133a-3p, hsa-miR-133b, hsa-miR-135a-5p, hsa-miR-138-5p, hsa-miR-139-5p,
hsa-miR-140-5p, hsa-miR-141-3p, hsa-miR-143-3p, hsa-miR-145-5p, hsa-miR-1469, hsa-miR-146a-5p, hsa-miR-1471, hsa-miR-148a-3p, hsa-miR-148b-5p, hsa-miR-149-5p, hsa-miR-152-3p, hsa-miR-153-3p, hsa-miR-155-5p, hsa-miR-15a-5p, hsa-miR-15b-5p, hsa-miR-16-5p, hsa-miR-17-5p, hsa-miR-181a-5p, hsa-miR-181b-5p, hsa-miR-181c-5p, hsa-miR-182-5p, hsa-miR-183-5p, hsa-miR-184, hsa-miR-185-5p, hsa-miR-18a-5p,
hsa-miR-193a-3p, hsa-miR-193b-3p, hsa-miR-195-5p, hsa-miR-196b-3p, hsa-miR-199a-3p, hsa-miR-199a-5p, hsa-miR-19a-3p, hsa-miR-19b-3p, hsa-miR-200a-3p, hsa-miR-200b-3p, hsa-miR-200c-3p, hsa-miR-203a-3p, hsa-miR-203a-5p, hsa-miR-205-5p, hsa-miR-206, hsa-miR-20a-5p, hsa-miR-20b-5p, hsa-miR-21-5p, hsa-miR-210-3p, hsa-miR-212-3p, hsa-miR-214-3p, hsa-miR-218-5p, hsa-miR-22-3p, hsa-miR-221-3p, hsa-miR-223-3p,
hsa-miR-224-5p, hsa-miR-23a-3p, hsa-miR-24-3p, hsa-miR-26a-5p, hsa-miR-26b-5p, hsa-miR-27a-3p, hsa-miR-27b-3p, hsa-miR-296-3p, hsa-miR-29a-3p, hsa-miR-29b-3p, hsa-miR-29c-3p, hsa-miR-301b-3p, hsa-miR-302a-5p, hsa-miR-30a-3p, hsa-miR-30a-5p, hsa-miR-30c-5p, hsa-miR-30e-3p, hsa-miR-31-5p, hsa-miR-3134, hsa-miR-3191-5p, hsa-miR-33a-5p, hsa-miR-34a-3p, hsa-miR-34a-5p, hsa-miR-34c-5p, hsa-miR-3609,
hsa-miR-376c-3p, hsa-miR-378a-3p, hsa-miR-424-5p, hsa-miR-429, hsa-miR-4305, hsa-miR-448, hsa-miR-451a, hsa-miR-4720-3p, hsa-miR-4750-3p, hsa-miR-484, hsa-miR-491-5p, hsa-miR-494-3p, hsa-miR-495-3p, hsa-miR-497-5p, hsa-miR-5003-5p, hsa-miR-503-5p, hsa-miR-505-5p, hsa-miR-518c-3p, hsa-miR-582-5p, hsa-miR-624-3p, hsa-miR-663a, hsa-miR-6732-5p, hsa-miR-6740-5p, hsa-miR-6826-5p, hsa-miR-6838-5p,
hsa-miR-708-5p, hsa-miR-744-5p, hsa-miR-9-3p, hsa-miR-9-5p, hsa-miR-92a-1-5p, hsa-miR-92a-2-5p, hsa-miR-92a-3p, hsa-miR-93-5p, hsa-miR-935, hsa-miR-96-5p, hsa-miR-98-5p
